# cell migration involved in sprouting angiogenesis

Organism: Xenopus tropicalis
Source: Gene Ontology annotations
Aspect: biological process
Evidence codes: IEA electronic annotation

The orderly movement of endothelial cells into the extracellular matrix in order to form new blood vessels involved in sprouting angiogenesis.

Genes annotated directly (1):
- srf (serum response factor): acts upstream of or within, IEA

Identifier: GO:0002042
Parent terms: is a blood vessel endothelial cell migration; part of sprouting angiogenesis
